GO term: RNA N6-methyladenosine methyltransferase complex
Species: Arabidopsis thaliana
Database: Gene Ontology annotations
Description: A RNA methyltransferase complex that catalyzes the post-transcriptional methylation of adenosine to form N6-methyladenosine (m6A). In budding yeast, the MIS complex consists of Mum2p, Ime4p and Slz1p. In vertebrates, the complex consists of METTL3, METTL14 and associated components WTAP, ZC3H13, VIRMA, CBLL1/HAKAI and in some cases of RBM15 (RBM15 or RBM15B).
Identifier: GO:0036396
Synonyms: Mum2, Ime4, and Slz1 complex; WMM complex
Parent terms: is a methyltransferase complex
Aspect: cellular component
Evidence codes: IBA biological aspect of ancestor; IDA direct assay; IEA electronic annotation; IMP mutant phenotype

Genes annotated directly (5):
- EMB1691 (Methyltransferase MT-A70 family protein): part of, IDA PMID:28503769; IMP PMID:28503769; IEA
- FIP37 (FKBP12 interacting protein 37): part of, IDA PMID:28503769; IBA
- EMB2016 (embryo defective 2016): part of, IDA PMID:28503769; IBA
- AT4G11970 (YTH family protein): is active in, IDA PMID:38071803
- AT5G01160 (RING/U-box superfamily protein): part of, IDA PMID:28503769
